Reticular progenitor cell, Dermal papilla
Mus musculus, CellMarker 2.0

Papers: Distinct Regulatory Programs Control the Latent Regenerative Potential of Dermal Fibroblasts during Wound Healing. Cell stem cell 2020 (PMID 32755548)
Tissue: Dermal papilla
Condition: normal

Marker genes (1):
- Atxn1 (ataxin 1): reported as Sca1; experiment (PMID 32755548)
